Disease: mitochondrial complex IV deficiency nuclear type 3
Species: Rattus norvegicus
Database: Alliance of Genome Resources disease annotations
Description: A COX deficiency, benign infantile mitochondrial myopathy that has material basis in homozygous or compound heterozygous mutation in the COX10 gene on chromosome 17p12.
Identifier: DOID:0070492
Synonyms: MC4DN3
Parent terms: is a autosomal recessive disease; is a COX deficiency, benign infantile mitochondrial myopathy
Evidence codes: IEA electronic annotation

Associated genes (1):
- Cox10 (cytochrome c oxidase assembly factor heme A:farnesyltransferase COX10): implicated via orthology, IEA based on COX10 (Hsa)
